Organism: Homo sapiens
Source: Enrichr library Rummagene transcription factors
Set type: gene sets mined from supplementary tables of open-access papers
Resource: https://rummagene.com/

Genes (11):
- ACSBG1 (acyl-CoA synthetase bubblegum family member 1)
- ADGRG6 (adhesion G protein-coupled receptor G6)
- BCAN (brevican)
- CMTM5 (CKLF like MARVEL transmembrane domain containing 5)
- FADS2 (fatty acid desaturase 2)
- GNG11 (G protein subunit gamma 11)
- JAG1 (jagged canonical Notch ligand 1)
- LAMA4 (laminin subunit alpha 4)
- PDPN (podoplanin)
- TGFBR1 (transforming growth factor beta receptor 1)
- ZFP36L1 (ZFP36 like 1 zinc finger CCCH-type)

Set: PMC7940623-41467 2021 21725 MOESM11 ESM.xlsx-Extended Data Table 9 regulons-SOX10 Extended SOX10
Study: PMC7940623
